Organism: Mus musculus
Source: miEAA, miRWalk GO mature

microRNAs (23):
mmu-let-7b-5p, mmu-miR-124-3p, mmu-miR-134-5p, mmu-miR-136-5p, mmu-miR-149-5p, mmu-miR-155-5p, mmu-miR-15a-5p, mmu-miR-17-5p, mmu-miR-181a-5p, mmu-miR-19b-3p, mmu-miR-223-3p, mmu-miR-24-3p, mmu-miR-26a-5p, mmu-miR-301b-3p, mmu-miR-30e-5p, mmu-miR-324-3p, mmu-miR-340-5p, mmu-miR-34b-5p, mmu-miR-362-5p, mmu-miR-425-5p, mmu-miR-541-5p, mmu-miR-7b-5p, mmu-miR-9-5p

microRNA set: GO0044297 cell body
